proteasome-mediated ubiquitin-dependent protein catabolic process
Caenorhabditis elegans, Gene Ontology annotations

The chemical reactions and pathways resulting in the breakdown of a protein or peptide by hydrolysis of its peptide bonds, initiated by the covalent attachment of ubiquitin, and mediated by the proteasome.

Identifier: GO:0043161
Synonyms: proteasomal pathway; proteasomal ubiquitin-dependent protein breakdown; proteasomal ubiquitin-dependent protein catabolic process; proteasomal ubiquitin-dependent protein catabolism; proteasomal ubiquitin-dependent protein degradation
Parent terms: is a ubiquitin-dependent protein catabolic process; is a proteasomal protein catabolic process
Child terms with annotated genes: anaphase-promoting complex-dependent catabolic process (18); SCF-dependent proteasomal ubiquitin-dependent protein catabolic process (28); ubiquitin-dependent protein catabolic process via the N-end rule pathway (3); ubiquitin-dependent protein catabolic process via the C-end degron rule pathway (2); ribosome-associated ubiquitin-dependent protein catabolic process (3)
Aspect: biological process
Evidence codes: IBA biological aspect of ancestor; IDA direct assay; IEA electronic annotation; IGI genetic interaction; IMP mutant phenotype; ISS sequence or structural similarity

Genes annotated directly (10):
- mel-26 (Protein maternal effect lethal 26;Protein roadkill): involved in, ISS; IBA
- rpn-1 (26S proteasome non-ATPase regulatory subunit 2): involved in, IBA; IEA
- wdr-23 (DDB1- and CUL4-associated factor 11 homolog): involved in, IMP PMID:19273594; IBA
- cul-2 (Cullin-2): involved in, IMP (has input tra-1; occurs in intestine; happens during male somatic sex determination; has input tra-1; occurs in intestine) PMID:17609115; IMP (has input tra-1; occurs in germ line; happens during hermaphrodite germ-line sex determination; has input tra-1; occurs in germ line) PMID:17609115
- rpt-4 (putative 26S proteasome regulatory subunit 10B): involved in, IMP (has input sys-1; has input rsa-2) PMID:25819561; IBA
- cdt-2 (WD_REPEATS_REGION domain-containing protein): involved in, IGI with gei-17 PMID:19111656; IMP (happens during DNA damage response) PMID:19111656; IBA
- ddb-1 (DNA damage-binding protein 1): involved in, IGI with gei-17 PMID:19111656; IBA
- fem-1 (Sex-determining protein fem-1): involved in, IDA (has input tra-1) PMID:17609115; IBA
- hecd-1 (E3 ubiquitin-protein ligase;E3 ubiquitin-protein ligase hecd-1): involved in, IMP PMID:24703696; IBA
- cul-4 (Cullin-4): involved in, IGI with gei-17 PMID:19111656; IBA

Genes annotated directly: involved in, IBA (74):
aip-1, atx-3, bath-40, bath-41, bath-42, bath-44, C10G11.8, C53A5.11, C53A5.9, cdc-48.1, cdc-48.2, csa-1, cul-3, dre-1, F37A4.5, F47D12.7, F56F11.4, fbxo-11.2, fsn-1, gid-7, gid-8, inso-1, ivns-1, kcmf-1, kel-1,
kel-10, kel-20, kel-3, kel-8, M18.6, marc-6, nhl-1, npl-4.1, npl-4.2, par-2, pas-1, pas-2, pas-3, pas-4, pas-6, pbs-1, pbs-2, pbs-4, pbs-5, pbs-6, pbs-7, rnf-145, rpn-10, rpn-11, rpn-12,
rpn-2, rpn-7, rpn-8, rpt-1, rpt-2, rpt-3, rpt-5, rpt-6, sel-11, siah-1, spe-26, spop-1, spsb-1, spsb-2, ubc-1, ubc-16, ubc-7, ubxn-2, ufd-3, vhl-1, wwp-1, Y57A10A.31, Y71F9AL.10, Y71H2AM.3

Genes annotated directly: involved in, IEA; IBA (5):
gid-2, maea-1, pas-5, pbs-3, rad-23

Genes annotated directly: involved in, IEA (5):
- rle-1 (Regulation of longevity by E3 ubiquitin-protein ligase)
- ubql-1 (Ubiquilin)
- rbx-2 (RING-box protein 2)
- usp-14 (Ubiquitin carboxyl-terminal hydrolase 14)
- F59E12.6 (ubiquitinyl hydrolase 1)

Further genes annotated to more specific terms (51):
- skr-16 (Skp1-related protein)
- Y82E9BR.18 (Nuclear export mediator factor NEMF)
- skr-4 (Skp1-related protein)
- emb-1 (Anaphase-promoting complex subunit emb-1)
- skr-17 (Skp1-related protein)
- apc-1 (Anaphase-promoting complex subunit 1)
- gfi-3 (Protein gfi-3)
- apc-11 (Anaphase-promoting complex subunit 11)
- skr-18 (Skp1-related protein)
- fbxl-3 (Putative RNA-binding protein EEED8.10)
- skr-20 (Skp1-related protein)
- Y54E10A.11 (E3 ubiquitin-protein ligase listerin)
- skr-5 (Skp1-related protein)
- skpt-1 (F-box domain-containing protein)
- skr-2 (Skp1-related protein)
- cul-5 (Cullin-5)
- fbxl-1 (F-box/LRR-repeat protein fbxl-1)
- apc-10 (Anaphase-promoting complex subunit 10)
- skr-6 (Skp1_POZ domain-containing protein)
- sam-4 (BLOC-1-related complex subunit 5)
- skr-3 (Skp1-related protein)
- Y48G1C.12 (Anaphase-promoting complex subunit 10)
- zyg-11 (Early embryogenesis protein zyg-11)
- skr-21 (SKP1 component POZ domain-containing protein)
- lin-23 (F-box domain-containing protein;F-box/WD repeat-containing protein lin-23)
- C14B1.3 (F-box domain-containing protein)
- trip-4 (TRIP4/RQT4 C2HC5-type zinc finger domain-containing protein)
- skr-7 (Skp1-related protein)
- ubr-4 (UBR-type domain-containing protein)
- Y53G8AR.8 (ATP synthase subunit s-like protein)
- mat-3 (Cell division cycle protein 23 homolog)
- fzy-1 (WD repeat-containing protein fzy-1)
- cdc-26 (Anaphase-promoting complex subunit CDC26)
- elb-1 (Ubiquitin-like domain-containing protein)
- fzr-1 (Fizzy-related protein homolog)
- mat-1 (Cell division cycle protein 27 homolog)
- skr-10 (Skp1-related protein)
- ubr-1 (E3 ubiquitin-protein ligase ubr-1)
- skr-1 (Skp1-related protein)
- C16D2.1 (Skp1-related protein)
- T01E8.1 (F-box domain-containing protein)
- emb-27 (Cell division cycle protein 16 homolog)
- skr-14 (Skp1-related protein)
- apc-2 (Anaphase-promoting complex subunit 2)
- F10G7.10 (E3 ubiquitin-protein ligase)
- such-1 (Suppressor of spindle checkpoint defect 1)
- skr-19 (Skp1-related protein)
- emb-30 (Abnormal embryogenesis protein 30)
- skr-15 (Skp1-related protein)
- cul-6 (Cullin-6)
- cul-1 (Cullin-1)
